abnormal neural tube marginal layer morphology
Mus musculus, Mouse Genome Informatics, Mammalian Phenotype annotations of single-gene genotypes

any structural anomaly of the outermost layer of the neural tube that contains nerve fibers and will form the white matter

Identifier: MP:0009691
Synonyms: abnormal neural tube marginal zone morphology
Parent terms: is a abnormal neural tube morphology

Genes whose perturbation gives this phenotype (1):
- Cux2 (cut-like homeobox 2): Cux2<Gt(OST440231)Lex>/Cux2<Gt(OST440231)Lex> PMID:18223201
